Set: Hypersomnolence, Idiopathic
Species: Homo sapiens
Database: Harmonizome dataset DisGeNET Gene-Disease Associations
Link: https://www.disgenet.org/browser/0/1/0/C0751757
Set type: disease
Association: gene-disease associations curated from genetic association studies
Measurement: genetic association by data aggregation from genome-wide association and other genetic association studies

Genes (7):
HLA-DQB1, CDH18, REM1, HCRT, CLOCK, CDH24, PSG5
